Pathway: BIOCARTA_CELL2CELL_PATHWAY
Species: Rattus norvegicus
Database: MSigDB C2, Enrichment Map gene sets
Note: members projected from human orthologs

Genes (10):
- Ctnnb1 (catenin beta 1)
- Lrrtm2 (leucine rich repeat transmembrane neuronal 2)
- Actn3 (actinin alpha 3)
- Ctnna2 (catenin alpha 2)
- Actn1 (actinin, alpha 1)
- Ctnna1 (catenin alpha 1)
- Actn2 (actinin alpha 2)
- Csk (C-terminal Src kinase)
- Vcl (vinculin)
- Bcar1 (BCAR1 scaffold protein, Cas family member)
